ectopia lentis et pupillae
Homo sapiens, GenCC gene-disease validity submissions

Identifier: MONDO:0009153

Genes (1):
- ADAMTSL4 (ADAMTS like 4): strong (autosomal recessive, Labcorp Genetics (formerly Invitae)) PMID:19200529 PMID:20564469; strong (autosomal recessive, Laboratory for Molecular Medicine)
